Organism: Saccharomyces cerevisiae S288C
Source: Alliance of Genome Resources disease annotations
Evidence codes: IEA electronic annotation

Associated genes (1):
- STE6 (ATP-binding cassette a-factor transporter STE6): implicated via orthology, IEA based on Abcb4 (Mmu)

Disease: Gallbladder Disease 1
Identifier: DOID:9004618
Synonyms: CHOLELITHIASIS, LOW PHOSPHOLIPID-ASSOCIATED; GBD1; LPAC
Parent terms: is a gallbladder disease; is a Gallstones
